# positive regulation of potassium ion transport

Organism: Rattus norvegicus
Source: Gene Ontology annotations
Aspect: biological process
Evidence codes: IDA direct assay; IEA electronic annotation; IMP mutant phenotype; ISO sequence orthology

Any process that activates or increases the frequency, rate or extent of the directed movement of potassium ions (K+) into, out of or within a cell, or between cells, by means of some agent such as a transporter or pore.

Genes annotated directly (14):
- Cxcl1 (C-X-C motif chemokine ligand 1): involved in, IDA PMID:19476648
- Mif (macrophage migration inhibitory factor): involved in, IMP PMID:16267117
- Actn2 (actinin alpha 2): involved in, IEA; ISO
- Dpp6 (dipeptidyl peptidase like 6): involved in, IMP PMID:12575952
- Kif5b (kinesin family member 5B): involved in, ISO
- Kcnn2 (potassium calcium-activated channel subfamily N member 2): involved in, IMP PMID:28917524
- Dlg1 (discs large MAGUK scaffold protein 1): involved in, IMP PMID:19213956; ISO
- Adrb2 (adrenoceptor beta 2): involved in, IDA PMID:6247002
- Stk39 (serine threonine kinase 39): involved in, IMP PMID:19307180
- Adra2a (adrenoceptor alpha 2A): involved in, ISO
- Adora1 (adenosine A1 receptor): involved in, IDA PMID:9261808
- Trem2 (triggering receptor expressed on myeloid cells 2): involved in, ISO
- Hbp1 (HMG-box transcription factor 1): involved in, IDA PMID:7937077
- Abcc8 (ATP binding cassette subfamily C member 8): involved in, IDA PMID:15962003

Further genes annotated to more specific terms (30):
Wnk4 Kcnmb1 Kcnh2 Akap6 Rgs7 Kcnc1 Ank2 Akap7 Atp1b1 Edn3 Kcnn4 Fhl1 Nppa Wnk1 Kcnc2 Kcne1 Kcne5 Kcnip2 Ano6 Amigo1 Wnk3 Atp1b2 Atp1b3 Oprk1 Rapgef3
Mir21 Kcnq1 Ager Kcnj2 Flna

Identifier: GO:0043268
Synonyms: positive regulation of K+ transport; positive regulation of potassium transport; up regulation of potassium ion transport; up-regulation of potassium ion transport; upregulation of potassium ion transport
Parent terms: is a regulation of potassium ion transport; is a positive regulation of monoatomic ion transport
Regulates: positively regulates potassium ion transport
Child terms with annotated genes: positive regulation of potassium ion transmembrane transport (32)
